Cholestasis progressive familial intrahepatic 3
Homo sapiens, Enrichr library Rare Diseases AutoRIF ARCHS4 Predictions

Set type: genes associated with a disease
Resource: https://amp.pharm.mssm.edu/geneshot/

Genes (200):
HAO1, C8B, SLC22A1, SHMT1, GLYATL1, HABP2, EHHADH, SLC27A2, CYP2J2, SERPIND1, SLC28A1, SLCO1B1, RNF128, CYP2C9, HP, PCK1, ABCB4, CES2, SLC17A4, SEPHS2, SELENOP, HGD, C4B, FGG, HYAL1,
CFHR5, CFB, EPS8L2, C4A, CP, HSD17B6, SERPINA5, PLGLB2, HAO2, UROC1, APOC1, PAH, SEC16B, CYP2C18, FABP1, AGXT, MTTP, PLG, F5, SERPINA4, SLC2A2, CYP4F12, AFM, FTCD, ALDH4A1,
UGT2B4, CYP4A11, CYP2A6, CYP2C8, CFH, PON1, ADH1A, ACSM2B, ABCG8, C8A, RBP4, KHK, F13B, MAT1A, ORM2, CFI, C4BPA, ITIH1, CYP4F2, TMPRSS6, APOH, SEMA4G, PLA2G12B, TDO2, RP11-407N17.3,
APOC2, CYP2E1, BAAT, C1orf115, TF, ABCG5, SERPINC1, NR1I2, ENTPD5, ADH1C, FMO3, RP11-400G3.5, ITIH4, ACSM2A, ANGPTL3, BHMT2, UGT2B7, UGT1A3, CFHR4, UGT2B10, ACSM5, VTN, AMBP, CTNND1, INHBC,
GLUD1, UGT1A4, C6, EPHX1, SAA4, C3, GATM, TMT1A, MGAT4B, GJB1, CPB2, HPX, AOX1, ALB, F2, F11, C2orf72, FGB, APOC4-APOC2, ITIH3, FGL1, AKR1C4, HGFAC, SERPINA11, HRG,
ARG1, SLC22A7, MTND4P20, AGXT2, PC, ADH6, ASGR2, C5, DPYS, ADH4, OTC, CERS2, KNG1, CES1, BHMT, APCS, RP4-608O15.3, C3P1, CYP8B1, POR, FGA, SERPINF2, NAT2, ASGR1, ITIH2,
SLC39A14, C9, LRP5, F7, MBL2, RBP5, AGT, ACOX2, CYP2D6, APOC3, ANG, SERPINA1, PRODH2, ATRN, GBP7, PROS1, ACOT12, RRBP1, HPR, SLC38A3, AADAC, A1CF, G6PC1, MST1, UGT1A9,
NR1H4, ERBB3, ABCC6, MLXIPL, SLC10A1, HPD, CFHR2, TSKU, PCK2, PROC, APOA5, HPN, HNF4A, FMO5, GYS2, F9, UGT2B15, ORM1, SERPINA7, MTARC2, TAT, C2, SLC25A47, F12, GLYCTK
